Organism: Rattus norvegicus
Source: Gene Ontology annotations
Aspect: cellular component
Evidence codes: IBA biological aspect of ancestor; IEA electronic annotation; ISO sequence orthology; ISS sequence or structural similarity

Genes annotated directly (2):
- Fntb: part of, IEA; ISS; IBA; ISO
- Fnta: part of, ISS; IBA; ISO

GO term: protein farnesyltransferase complex
A protein complex that possesses protein farnesyltransferase activity.
Identifier: GO:0005965
Parent terms: is a transferase complex; part of cytoplasm
